regulation of dopaminergic neuron differentiation (GO:1904338)
Rattus norvegicus, miEAA, GO Annotations indirect mature

microRNAs (1):
rno-miR-21-5p
